microRNA set: NONMMUG009990
Species: Mus musculus
Database: miEAA, NPInter mature

microRNAs (1):
- mmu-miR-758-3p
